Organism: Homo sapiens
Source: miEAA, NPInter mature

microRNAs (6):
- hsa-miR-154-3p
- hsa-miR-212-5p
- hsa-miR-223-3p
- hsa-miR-329-3p
- hsa-miR-362-5p
- hsa-miR-9-5p

microRNA set: SNORA76
